Organism: Homo sapiens
Source: CellMarker 2.0
Tissue: Embryoid body
Condition: normal

Marker genes (22):
- ANXA1 (annexin A1): review (PMID 34140473)
- ATF3 (activating transcription factor 3): review (PMID 34140473)
- CDH1 (cadherin 1): review (PMID 34140473)
- CGA (glycoprotein hormones, alpha polypeptide): review (PMID 34140473)
- DPPA5 (developmental pluripotency associated 5): review (PMID 34140473)
- FABP5 (fatty acid binding protein 5): review (PMID 34140473)
- GATA6 (GATA binding protein 6): review (PMID 34140473)
- H4C3 (H4 clustered histone 3): reported as HIST1H4C; review (PMID 34140473)
- ITGA6 (integrin subunit alpha 6): review (PMID 34140473)
- KHDC1L (KH domain containing 1 like): review (PMID 34140473)
- KHDC3L (KH domain containing 3 like, subcortical maternal complex member): review (PMID 34140473)
- KRT19 (keratin 19): review (PMID 34140473)
- LGALS16 (galectin 16): review (PMID 34140473)
- MT1G (metallothionein 1G): review (PMID 34140473)
- MT1X (metallothionein 1X): review (PMID 34140473)
- NANOG (Nanog homeobox): review (PMID 34140473)
- PDGFRA (platelet derived growth factor receptor alpha): review (PMID 34140473)
- PEG10 (paternally expressed 10): review (PMID 34140473)
- POU5F1 (POU class 5 homeobox 1): review (PMID 34140473)
- PRR9 (proline rich 9): review (PMID 34140473)
- SOX2 (SRY-box transcription factor 2): review (PMID 34140473)
- TPM1 (tropomyosin 1): review (PMID 34140473)

Cell type: Embryonic stem cell, Embryoid body
Cell Ontology: CL:0002322
Papers: A single cell characterisation of human embryogenesis identifies pluripotency transitions and putative anterior hypoblast centre. Nature communications 2021 (PMID 34140473)
